Organism: Mus musculus
Source: Alliance of Genome Resources curated wild-type expression
Aspect: anatomical structure

Genes expressed here (9):
- Acaa1b (acetyl-Coenzyme A acyltransferase 1B): (TS21, RNA in situ)
- Axin2 (axin 2): (TS22, RNA in situ)
- Cdkn1a (cyclin dependent kinase inhibitor 1A): (TS21, RNA in situ)
- Cthrc1 (collagen triple helix repeat containing 1): (TS20, RNA in situ)
- Egfl6 (EGF-like-domain, multiple 6): (TS21, RNA in situ)
- Gpd1 (glycerol-3-phosphate dehydrogenase 1 (soluble)): (TS21, RNA in situ)
- Igfbp7 (insulin-like growth factor binding protein 7): (TS21, RNA in situ)
- Lama1 (laminin, alpha 1): (TS20, RNA in situ)
- Slc27a2 (solute carrier family 27 (fatty acid transporter), member 2): (TS21, RNA in situ)

Structure: caudal mesonephric tubule of male
Identifier: EMAPA:30540
Parent terms: is a caudal mesonephric tubule; part of mesonephric tubule of male
